# Esophageal Spindle Cell Carcinoma

Organism: Homo sapiens
Source: Harmonizome dataset DisGeNET Gene-Disease Associations
Set type: disease
Association: gene-disease associations curated from genetic association studies
Measurement: genetic association by data aggregation from genome-wide association and other genetic association studies

Genes (14):
- CSF3 (colony stimulating factor 3)
- CCND1 (cyclin D1)
- CD1A (CD1a molecule)
- CDKN2A (cyclin dependent kinase inhibitor 2A)
- CD1B (CD1b molecule)
- MET (MET proto-oncogene, receptor tyrosine kinase)
- TP53 (tumor protein p53)
- CD1C (CD1c molecule)
- MRC1 (mannose receptor C-type 1)
- VIM (vimentin)
- POLE (DNA polymerase epsilon, catalytic subunit)
- EGFR (epidermal growth factor receptor)
- SMARCB1 (SWI/SNF related BAF chromatin remodeling complex subunit B1)
- ZEB1 (zinc finger E-box binding homeobox 1)

Link: https://www.disgenet.org/browser/0/1/0/C2987252
